Relations of Homo sapiens ATG16L1 in curated interaction databases, through Pathway Commons (part 2 of 2)

ATG16L1 interacts with MTREX (BioGRID) [PMID 30196744]; MYBBP1A (BioGRID) [PMID 30196744]; MYCBP2 (BioGRID) [PMID 37689310]; MYEF2 (BioGRID) [PMID 30196744]; MYL6 (BioGRID) [PMID 37689310]; MYO1D (BioGRID) [PMID 30196744]; MYO5A (BioGRID) [PMID 37689310]; MYOF (BioGRID) [PMID 37689310]; MYRF (BioGRID) [PMID 37689310]; MYZAP (BioGRID) [PMID 37689310]; N4BP2 (BioGRID) [PMID 37689310]; NAF1 (BioGRID) [PMID 30196744]; NAP1L1 (BioGRID) [PMID 30196744, 37689310]; NAP1L4 (BioGRID) [PMID 30196744, 37689310]; NARS1 (BioGRID) [PMID 30196744]; NAV1 (BioGRID) [PMID 37689310]; NBAS (BioGRID) [PMID 37689310]; NBR1 (BioGRID) [PMID 37689310]; NCBP1 (BioGRID) [PMID 30196744]; NCBP2 (BioGRID) [PMID 30196744]; NCKAP5L (BioGRID) [PMID 37689310]; NCL (BioGRID) [PMID 30196744]; NDC80 (BioGRID) [PMID 37689310]; NDE1 (BioGRID) [PMID 37689310]; NDUFB5 (IntAct) [PMID 20562859].
ATG16L1 interacts with NECTIN2 (BioGRID) [PMID 37689310]; NELFB (BioGRID) [PMID 30196744]; NELFE (BioGRID) [PMID 30196744]; NFKB2 (BioGRID) [PMID 30196744]; NFKBIB (BioGRID) [PMID 35831314, 37689310]; NHERF1 (BioGRID) [PMID 37689310]; NHP2 (BioGRID) [PMID 30196744]; NKTR (BioGRID) [PMID 30196744]; NLRP6 (BioGRID) [PMID 36223738]; NNMT (BioGRID) [PMID 37689310]; NOB1 (BioGRID) [PMID 30196744]; NOD1 (BioGRID) [PMID 19898471, 23300079]; NOD2 (IntAct/BioGRID) [PMID 19898471, 23376921, 27273576]; NONO (BioGRID) [PMID 30196744]; NOP2 (BioGRID) [PMID 30196744]; NOSIP (BioGRID) [PMID 30196744]; NOXA1 (BioGRID) [PMID 37689310]; NPM3 (BioGRID) [PMID 30196744]; NR3C1 (BioGRID) [PMID 30196744]; NRDE2 (BioGRID) [PMID 30196744]; NSRP1 (BioGRID) [PMID 30196744]; NT5C2 (BioGRID) [PMID 37689310]; NUFIP2 (BioGRID) [PMID 30196744]; NUP107 (BioGRID) [PMID 37689310]; NUP160 (BioGRID) [PMID 37689310].
ATG16L1 interacts with NUP210 (BioGRID) [PMID 30196744]; NUP43 (BioGRID) [PMID 37689310]; NUP54 (BioGRID) [PMID 37689310]; NUP88 (BioGRID) [PMID 37689310]; NUP93 (BioGRID) [PMID 30196744]; NXF1 (BioGRID) [PMID 22658674, 30196744]; OCRL (BioGRID) [PMID 37689310]; OFD1 (BioGRID) [PMID 37689310]; OGT (BioGRID) [PMID 30196744]; OIP5 (BioGRID) [PMID 33961781]; OPTN (BioGRID) [PMID 29133525]; OSBPL10 (BioGRID) [PMID 37689310]; OSBPL8 (BioGRID) [PMID 30196744]; OXSR1 (BioGRID) [PMID 30196744]; PA2G4 (BioGRID) [PMID 30196744]; PABPC1 (BioGRID) [PMID 30196744]; PABPN1 (BioGRID) [PMID 30196744]; PAICS (BioGRID) [PMID 30196744]; PALS1 (BioGRID) [PMID 37689310]; PAN2 (BioGRID) [PMID 37689310]; PARP1 (BioGRID) [PMID 35013556]; PARP10 (BioGRID) [PMID 37689310]; PARP14 (BioGRID) [PMID 37689310]; PARP9 (BioGRID) [PMID 37689310]; PARVA (BioGRID) [PMID 37689310].
ATG16L1 interacts with PASK (BioGRID) [PMID 37689310]; PATJ (BioGRID) [PMID 37689310]; PCCB (BioGRID) [PMID 37689310]; PCID2 (BioGRID) [PMID 30196744]; PCLAF (BioGRID) [PMID 37689310]; PCM1 (BioGRID) [PMID 30196744]; PCNP (BioGRID) [PMID 30196744]; PDCD7 (BioGRID) [PMID 30196744]; PDHB (BioGRID) [PMID 30196744]; PDHX (BioGRID) [PMID 30196744]; PDIA3 (BioGRID) [PMID 30196744, 37689310]; PDIA5 (BioGRID) [PMID 30196744]; PDIA6 (BioGRID) [PMID 37689310]; PDLIM7 (BioGRID) [PMID 37689310]; PDZD4 (BioGRID) [PMID 37689310]; PEX19 (BioGRID) [PMID 37689310]; PEX5 (BioGRID) [PMID 37689310]; PFAS (BioGRID) [PMID 37689310]; PFKP (BioGRID) [PMID 30196744]; PFN1 (BioGRID) [PMID 30196744]; PHB1 (BioGRID) [PMID 30196744]; PHB2 (BioGRID) [PMID 30196744, 37689310]; PHGDH (BioGRID) [PMID 30196744, 37689310]; PHLDB1 (BioGRID) [PMID 37689310]; PHLDB2 (BioGRID) [PMID 37689310].
ATG16L1 interacts with PICALM (BioGRID) [PMID 30196744]; PIK3C2A (BioGRID) [PMID 37689310]; PIK3C2B (BioGRID) [PMID 37689310]; PIK3C3 (BioGRID) [PMID 37689310]; PIKFYVE (BioGRID) [PMID 37689310]; PIN1 (BioGRID) [PMID 30196744]; PIP4K2B (BioGRID) [PMID 30196744]; PKD1 (BioGRID) [PMID 37689310]; PKM (BioGRID) [PMID 30196744]; PKP2 (BioGRID) [PMID 37689310]; PLCG2 (BioGRID) [PMID 30196744]; PLEC (BioGRID) [PMID 30196744]; PLEK (BioGRID) [PMID 30196744]; PLEKHG1 (BioGRID) [PMID 37689310]; PLEKHG3 (BioGRID) [PMID 37689310]; PLS1 (BioGRID) [PMID 37689310]; PLXNA2 (BioGRID) [PMID 37689310]; PMF1 (IntAct/BioGRID) [PMID 28514442, 33961781]; PNISR (BioGRID) [PMID 30196744]; POC5 (BioGRID) [PMID 37689310]; POGLUT2 (BioGRID) [PMID 30196744]; POLD1 (BioGRID) [PMID 30196744]; POLD2 (BioGRID) [PMID 30196744]; POLR1A (BioGRID) [PMID 30196744]; POLR1F (BioGRID) [PMID 30196744].
ATG16L1 interacts with POLR2A (BioGRID) [PMID 30196744]; POLR2B (BioGRID) [PMID 30196744]; POLR2C (BioGRID) [PMID 30196744]; POLR2E (BioGRID) [PMID 30196744]; PPAN (BioGRID) [PMID 30196744]; PPFIA1 (BioGRID) [PMID 37689310]; PPIA (BioGRID) [PMID 30196744]; PPIB (BioGRID) [PMID 37689310]; PPIL3 (BioGRID) [PMID 30196744]; PPP1CA (BioGRID) [PMID 26083323, 30196744]; PPP1CB (BioGRID) [PMID 30196744]; PPP1CC (BioGRID) [PMID 30196744]; PPP1R12A (BioGRID) [PMID 30196744]; PPP1R13B (BioGRID) [PMID 28594407, 37689310]; PPP1R13L (BioGRID) [PMID 24777476, 37689310]; PPP1R16B (BioGRID) [PMID 37689310]; PPP1R18 (BioGRID) [PMID 30196744]; PPP1R37 (BioGRID) [PMID 37689310]; PPP1R9B (BioGRID) [PMID 30196744]; PPP2R1A (BioGRID) [PMID 30196744]; PPP2R2A (BioGRID) [PMID 37689310]; PPP2R3A (BioGRID) [PMID 37689310]; PPP4R1 (BioGRID) [PMID 37689310]; PPP6R1 (BioGRID) [PMID 30196744, 37689310]; PPP6R2 (BioGRID) [PMID 37689310].
ATG16L1 interacts with PRC1 (BioGRID) [PMID 30196744]; PRDX2 (BioGRID) [PMID 30196744]; PRIM2 (BioGRID) [PMID 37689310]; PRKD2 (BioGRID) [PMID 30196744]; PRKN (BioGRID) [PMID 35256949]; PRMT5 (BioGRID) [PMID 30196744]; PRMT6 (IntAct/BioGRID) [PMID 20562859, 29634390]; PRMT8 (BioGRID) [PMID 29634390]; PRPS1 (BioGRID) [PMID 30196744]; PRRC2A (BioGRID) [PMID 30196744]; PRRC2B (BioGRID) [PMID 30196744]; PRRC2C (BioGRID) [PMID 30196744]; PSD4 (BioGRID) [PMID 30196744]; PSMA1 (BioGRID) [PMID 30196744]; PSMA3 (BioGRID) [PMID 30196744]; PSMA4 (BioGRID) [PMID 30196744]; PSMA6 (BioGRID) [PMID 30196744]; PSMC2 (BioGRID) [PMID 37689310]; PSMC3 (IntAct/BioGRID) [PMID 26186194, 28514442, 33961781, 37689310]; PSMD2 (BioGRID) [PMID 37689310]; PSMD4 (BioGRID) [PMID 30196744]; PSMD9 (BioGRID) [PMID 33961781]; PSME3 (BioGRID) [PMID 30196744]; PTBP1 (BioGRID) [PMID 30196744]; PTBP2 (BioGRID) [PMID 30196744].
ATG16L1 interacts with PTBP3 (BioGRID) [PMID 30196744]; PTPN13 (BioGRID) [PMID 37689310]; PTPN14 (BioGRID) [PMID 37689310]; PTPRC (BioGRID) [PMID 30196744]; PURA (BioGRID) [PMID 30196744]; PWP1 (BioGRID) [PMID 30196744]; PYCR1 (BioGRID) [PMID 30196744]; RAB11A (BioGRID) [PMID 27875067, 37689310]; RAB11FIP1 (BioGRID) [PMID 30196744, 37689310]; RAB11FIP2 (BioGRID) [PMID 37689310]; RAB11FIP5 (BioGRID) [PMID 37689310]; RAB1B (BioGRID) [PMID 37689310]; RAB26 (BioGRID) [PMID 29965781]; RAB33A (IntAct/BioGRID) [PMID 18448665, 22740627, 32296183, 33961781]; RAB33B (IntAct/BioGRID) [PMID 18448665, 22082872, 26975471, 32296183, 32960676, 33961781]; RAB35 (BioGRID) [PMID 18448665]; RAB3D (BioGRID) [PMID 18448665]; RABEP1 (BioGRID) [PMID 37689310]; RABGAP1 (BioGRID) [PMID 37689310]; RABL6 (BioGRID) [PMID 30196744]; RACK1 (BioGRID) [PMID 30196744, 37689310]; RAE1 (BioGRID) [PMID 30196744]; RALBP1 (BioGRID) [PMID 30196744]; RALY (BioGRID) [PMID 30196744]; RANBP2 (BioGRID) [PMID 30196744].
ATG16L1 interacts with RANBP6 (BioGRID) [PMID 37689310]; RARS1 (BioGRID) [PMID 30196744]; RASA2 (BioGRID) [PMID 30196744]; RASSF5 (BioGRID) [PMID 37689310]; RB1CC1 (IntAct/DIP/BioGRID) [PMID 20562859, 23262492, 23392225, 24100292, 24954904, 30853401 and 2 more]; RBBP4 (BioGRID) [PMID 30196744]; RBBP6 (BioGRID) [PMID 30196744]; RBBP7 (BioGRID) [PMID 30196744]; RBFA (BioGRID) [PMID 30196744]; RBM10 (BioGRID) [PMID 30196744]; RBM11 (BioGRID) [PMID 37689310]; RBM14 (BioGRID) [PMID 30196744]; RBM15B (BioGRID) [PMID 30196744]; RBM26 (BioGRID) [PMID 30196744]; RBM27 (BioGRID) [PMID 30196744]; RBM33 (BioGRID) [PMID 30196744]; RBMX (BioGRID) [PMID 30196744]; RBMX2 (BioGRID) [PMID 30196744]; RBSN (BioGRID) [PMID 37689310]; RCC1 (BioGRID) [PMID 30196744]; REEP4 (BioGRID) [PMID 37689310]; RER1 (BioGRID) [PMID 30196744, 37689310]; RET (BioGRID) [PMID 30196744]; REV1 (BioGRID) [PMID 30196744]; RFC3 (BioGRID) [PMID 30196744].
ATG16L1 interacts with RFC5 (BioGRID) [PMID 30196744]; RGPD5 (BioGRID) [PMID 37689310]; RGPD6 (BioGRID) [PMID 37689310]; RHOA (BioGRID) [PMID 30196744]; RHOG (BioGRID) [PMID 30196744]; RICTOR (BioGRID) [PMID 37689310]; RINT1 (BioGRID) [PMID 37689310]; RIPK2 (BioGRID) [PMID 32909611]; RNF123 (BioGRID) [PMID 29676528]; ROBO1 (BioGRID) [PMID 37689310]; ROR2 (BioGRID) [PMID 37689310]; RP9 (BioGRID) [PMID 30196744]; RPA1 (BioGRID) [PMID 30196744]; RPA2 (BioGRID) [PMID 30196744]; RPF2 (BioGRID) [PMID 30196744]; RPGRIP1L (BioGRID) [PMID 37689310]; RPL11 (BioGRID) [PMID 37689310]; RPL22 (BioGRID) [PMID 37689310]; RPL23 (BioGRID) [PMID 37689310]; RPL27 (BioGRID) [PMID 30196744]; RPL29 (BioGRID) [PMID 30196744]; RPL3 (BioGRID) [PMID 37689310]; RPL34 (BioGRID) [PMID 30196744]; RPL36 (BioGRID) [PMID 30196744]; RPL36A (BioGRID) [PMID 30196744].
ATG16L1 interacts with RPL37 (BioGRID) [PMID 30196744]; RPL5 (BioGRID) [PMID 30196744, 37689310]; RPL7 (BioGRID) [PMID 37689310]; RPL7A (BioGRID) [PMID 37689310]; RPLP1 (BioGRID) [PMID 30196744]; RPLP2 (BioGRID) [PMID 30196744]; RPN1 (BioGRID) [PMID 30196744]; RPS12 (BioGRID) [PMID 30196744]; RPS27 (BioGRID) [PMID 30196744]; RPS28 (BioGRID) [PMID 30196744]; RPS3 (BioGRID) [PMID 37689310]; RPS6KB1 (BioGRID) [PMID 37689310]; RPS7 (BioGRID) [PMID 37689310]; RPSA (BioGRID) [PMID 30196744]; RPUSD4 (BioGRID) [PMID 30196744]; RRM2B (BioGRID) [PMID 37689310]; RRP1 (BioGRID) [PMID 30196744]; RRP12 (BioGRID) [PMID 30196744]; RRP9 (BioGRID) [PMID 30196744]; RSRC1 (BioGRID) [PMID 30196744]; RTCA (BioGRID) [PMID 30196744]; RTF2 (BioGRID) [PMID 30196744]; RUFY1 (BioGRID) [PMID 37689310]; RUSC2 (BioGRID) [PMID 37689310]; RUVBL1 (BioGRID) [PMID 30196744].
ATG16L1 interacts with RUVBL2 (BioGRID) [PMID 30196744]; RYR2 (BioGRID) [PMID 37689310]; SAFB (BioGRID) [PMID 30196744]; SAFB2 (BioGRID) [PMID 30196744]; SAP30BP (BioGRID) [PMID 30196744]; SARNP (BioGRID) [PMID 30196744]; SARS2 (BioGRID) [PMID 30196744]; SASS6 (BioGRID) [PMID 33961781]; SBDS (BioGRID) [PMID 30196744]; SCAMP1 (BioGRID) [PMID 37689310]; SCAMP3 (BioGRID) [PMID 37689310]; SCOC (IntAct/BioGRID) [PMID 28514442, 33961781]; SCYL2 (BioGRID) [PMID 37689310]; SDAD1 (BioGRID) [PMID 30196744]; SDHA (BioGRID) [PMID 30196744]; SEC13 (BioGRID) [PMID 30196744, 37689310]; SEC61B (BioGRID) [PMID 30196744]; SECISBP2 (BioGRID) [PMID 37689310]; SEH1L (BioGRID) [PMID 30196744]; SELENOH (BioGRID) [PMID 30196744]; SEMA4C (BioGRID) [PMID 37689310]; SERBP1 (BioGRID) [PMID 30196744]; SERF2 (BioGRID) [PMID 30196744]; SETD7 (BioGRID) [PMID 29634390]; SF3B5 (BioGRID) [PMID 30196744].
ATG16L1 interacts with SF3B6 (BioGRID) [PMID 30196744]; SFSWAP (BioGRID) [PMID 30196744]; SFXN1 (BioGRID) [PMID 30196744]; SGPL1 (BioGRID) [PMID 30196744]; SHCBP1 (BioGRID) [PMID 37689310]; SHROOM1 (BioGRID) [PMID 37689310]; SHROOM2 (BioGRID) [PMID 37689310]; SHROOM3 (BioGRID) [PMID 37689310]; SIPA1 (BioGRID) [PMID 30196744]; SIPA1L1 (BioGRID) [PMID 37689310]; SIPA1L3 (BioGRID) [PMID 37689310]; SLC12A4 (BioGRID) [PMID 37689310]; SLC25A1 (BioGRID) [PMID 30196744]; SLC25A12 (BioGRID) [PMID 30196744]; SLC25A13 (BioGRID) [PMID 30196744]; SLC25A3 (BioGRID) [PMID 30196744]; SLC30A6 (BioGRID) [PMID 37689310]; SLTM (BioGRID) [PMID 30196744]; SMAD3 (BioGRID) [PMID 30196744]; SMARCA5 (BioGRID) [PMID 30196744]; SMARCC1 (BioGRID) [PMID 30196744]; SMARCC2 (BioGRID) [PMID 30196744]; SMC1A (BioGRID) [PMID 30196744]; SMC2 (BioGRID) [PMID 30196744]; SMC3 (BioGRID) [PMID 30196744].
ATG16L1 interacts with SMC4 (BioGRID) [PMID 30196744]; SMG7 (BioGRID) [PMID 37689310]; SMNDC1 (BioGRID) [PMID 30196744]; SMPD4 (BioGRID) [PMID 37689310]; SNAPC4 (IntAct/BioGRID) [PMID 20562859]; SND1 (BioGRID) [PMID 30196744]; SNRPC (BioGRID) [PMID 30196744]; SNRPF (BioGRID) [PMID 30196744]; SNX12 (BioGRID) [PMID 37689310]; SNX18 (BioGRID) [PMID 23878278]; SNX29 (BioGRID) [PMID 37689310]; SNX3 (BioGRID) [PMID 37689310]; SNX7 (BioGRID) [PMID 37689310]; SORBS3 (BioGRID) [PMID 37689310]; SP1 (BioGRID) [PMID 30196744]; SPATA33 (BioGRID) [PMID 33087875]; SPC25 (IntAct/BioGRID) [PMID 26186194, 28514442]; SPECC1 (BioGRID) [PMID 30196744]; SPECC1L (BioGRID) [PMID 30196744, 37689310]; SPEG (BioGRID) [PMID 37689310]; SPICE1 (BioGRID) [PMID 37689310]; SQSTM1 (BioGRID) [PMID 30196744, 37689310]; SRGAP2 (BioGRID) [PMID 37689310]; SRP14 (BioGRID) [PMID 30196744]; SRP9 (BioGRID) [PMID 30196744].
ATG16L1 interacts with SRPK2 (BioGRID) [PMID 30196744]; SRPRB (BioGRID) [PMID 30196744]; SRSF5 (BioGRID) [PMID 30196744]; SSBP1 (BioGRID) [PMID 30196744]; ST7 (BioGRID) [PMID 37689310]; STAP1 (BioGRID) [PMID 30196744]; STAT1 (BioGRID) [PMID 30196744]; STAU2 (BioGRID) [PMID 37689310]; STK11IP (BioGRID) [PMID 37689310]; STK24 (BioGRID) [PMID 37689310]; STK4 (BioGRID) [PMID 30196744]; STRIP1 (BioGRID) [PMID 37689310]; STRN (BioGRID) [PMID 30196744]; STRN4 (BioGRID) [PMID 37689310]; STX10 (BioGRID) [PMID 37689310]; STX12 (BioGRID) [PMID 37689310]; STX2 (BioGRID) [PMID 29360461]; STX6 (BioGRID) [PMID 37689310]; STX8 (BioGRID) [PMID 37689310]; STXBP4 (BioGRID) [PMID 37689310]; SUGP1 (BioGRID) [PMID 30196744]; SUMO2 (BioGRID) [PMID 30196744]; SUPT16H (BioGRID) [PMID 30196744]; SURF4 (BioGRID) [PMID 37689310]; SWAP70 (BioGRID) [PMID 30196744].
ATG16L1 interacts with SYCE1 (BioGRID) [PMID 33961781, 37689310]; SYDE1 (BioGRID) [PMID 37689310]; SYF2 (BioGRID) [PMID 30196744]; SYK (BioGRID) [PMID 30196744]; SYNPO2 (BioGRID) [PMID 23434281]; SYT1 (BioGRID) [PMID 22740627]; TAB2 (BioGRID) [PMID 30196744, 37689310]; TAF10 (BioGRID) [PMID 30196744]; TAF5 (BioGRID) [PMID 30196744]; TAF6 (BioGRID) [PMID 30196744]; TAF7 (BioGRID) [PMID 37689310]; TAGLN2 (BioGRID) [PMID 30196744]; TANC2 (BioGRID) [PMID 37689310]; TANK (BioGRID) [PMID 37689310]; TAOK3 (BioGRID) [PMID 30196744]; TAPBP (BioGRID) [PMID 30196744]; TARDBP (BioGRID) [PMID 30196744]; TBC1D1 (BioGRID) [PMID 37689310]; TBC1D23 (BioGRID) [PMID 37689310]; TBC1D2B (BioGRID) [PMID 37689310]; TBC1D8B (BioGRID) [PMID 30196744]; TBK1 (BioGRID) [PMID 30196744, 37689310]; TBKBP1 (BioGRID) [PMID 37689310]; TBL2 (BioGRID) [PMID 30196744]; TCEANC2 (BioGRID) [PMID 30196744].
ATG16L1 interacts with TCERG1 (BioGRID) [PMID 30196744]; TCHP (BioGRID) [PMID 37689310]; TCP1 (BioGRID) [PMID 30196744, 33961781]; TECR (BioGRID) [PMID 30196744]; TEX9 (BioGRID) [PMID 37689310]; TF (BioGRID) [PMID 27875067]; TFAM (BioGRID) [PMID 30196744]; TFEB (BioGRID) [PMID 37689310]; TFRC (BioGRID) [PMID 27875067]; TGFB1I1 (BioGRID) [PMID 37689310]; TGFBR1 (BIND) [PMID 15761153]; THADA (BioGRID) [PMID 37689310]; THOC1 (BioGRID) [PMID 30196744]; THOC3 (BioGRID) [PMID 30196744]; THOC6 (BioGRID) [PMID 30196744]; THOC7 (BioGRID) [PMID 30196744]; TLN1 (BioGRID) [PMID 30196744]; TLR2 (IntAct/BioGRID) [PMID 23376921, 27273576, 29634390]; TMEM184B (BioGRID) [PMID 37689310]; TMEM59 (IntAct/BioGRID) [PMID 23376921, 27273576, 35311452]; TMEM74 (BioGRID) [PMID 29048433]; TMF1 (BioGRID) [PMID 37689310]; TNFAIP8 (BioGRID) [PMID 30196744]; TNK2 (BioGRID) [PMID 24413169]; TNKS2 (BioGRID) [PMID 29634390].
ATG16L1 interacts with TNPO2 (BioGRID) [PMID 37689310]; TNRC6A (BioGRID) [PMID 37689310]; TNS3 (BioGRID) [PMID 37689310]; TOE1 (BioGRID) [PMID 30196744]; TOMM20 (BioGRID) [PMID 30196744]; TOP1 (BioGRID) [PMID 30196744]; TOP2A (BioGRID) [PMID 30196744]; TOP2B (BioGRID) [PMID 30196744]; TPI1 (BioGRID) [PMID 30196744]; TPM4 (BioGRID) [PMID 30196744]; TRA2A (BioGRID) [PMID 30196744]; TRAF3IP3 (IntAct/BioGRID) [PMID 23376921, 27273576, 29634390]; TRAF7 (BioGRID) [PMID 33961781]; TRAP1 (BioGRID) [PMID 30196744]; TRIM16 (BioGRID) [PMID 27693506]; TRIM25 (BioGRID) [PMID 30196744]; TRIM26 (BioGRID) [PMID 37689310]; TRIM27 (BioGRID) [PMID 30196744]; TRIM28 (BioGRID) [PMID 30196744]; TRIM36 (BioGRID) [PMID 37689310]; TRIM37 (BioGRID) [PMID 37689310]; TRIM47 (BioGRID) [PMID 37689310]; TRIM56 (BioGRID) [PMID 30196744]; TRIM67 (BioGRID) [PMID 36215168]; TRIOBP (BioGRID) [PMID 30196744].
ATG16L1 interacts with TRIP10 (BioGRID) [PMID 37689310]; TRIP11 (IntAct/BioGRID) [PMID 27173435, 37689310]; TRIP12 (BioGRID) [PMID 30196744]; TRIP4 (BioGRID) [PMID 37689310]; TRMT112 (BioGRID) [PMID 30196744]; TSC1 (BioGRID) [PMID 37689310]; TSSC4 (BioGRID) [PMID 30196744]; TTC28 (BioGRID) [PMID 37689310]; TTK (BioGRID) [PMID 37689310]; TTLL4 (BioGRID) [PMID 29634390]; TTLL5 (BioGRID) [PMID 37689310]; TTLL6 (BioGRID) [PMID 29634390]; TTN (BioGRID) [PMID 37689310]; TUBA1B (BioGRID) [PMID 30196744]; TUBA4A (BioGRID) [PMID 30196744]; TUBGCP2 (BioGRID) [PMID 37689310]; TUBGCP3 (BioGRID) [PMID 37689310]; TUFM (BioGRID) [PMID 30196744]; TUT7 (BioGRID) [PMID 30196744]; TWF1 (BioGRID) [PMID 30196744]; TXLNA (BioGRID) [PMID 30196744, 33961781, 35831314, 37689310]; TXLNB (BioGRID) [PMID 33961781]; TXNDC12 (BioGRID) [PMID 37689310]; TXNL1 (BioGRID) [PMID 37689310]; TXNL4A (BioGRID) [PMID 30196744].
ATG16L1 interacts with UBA1 (BioGRID) [PMID 30196744]; UBAP1 (BioGRID) [PMID 37689310]; UBC (BioGRID) [PMID 23300079, 24100292, 29634390]; UBE3A (BioGRID) [PMID 37689310]; UBTF (BioGRID) [PMID 30196744]; ULK1 (IntAct/BioGRID) [PMID 23262492, 23392225, 27875067, 29634390]; UNC13D (BioGRID) [PMID 37689310]; UQCRH (BioGRID) [PMID 30196744]; UQCRQ (BioGRID) [PMID 30196744]; USP13 (BioGRID) [PMID 37689310]; USP5 (BioGRID) [PMID 30196744]; USP54 (BioGRID) [PMID 37689310]; UTP18 (BioGRID) [PMID 30196744]; VANGL1 (BioGRID) [PMID 37689310]; VAPA (BioGRID) [PMID 30196744]; VASP (BioGRID) [PMID 30196744]; VAV1 (BioGRID) [PMID 30196744]; VCP (BioGRID) [PMID 30196744, 37689310]; VDAC1 (BioGRID) [PMID 37689310]; VDAC2 (BioGRID) [PMID 30196744]; VPS13C (BioGRID) [PMID 37689310]; VPS33B (BioGRID) [PMID 37689310]; VPS45 (BioGRID) [PMID 37689310]; VPS50 (BioGRID) [PMID 37689310]; VPS51 (BioGRID) [PMID 37689310].
ATG16L1 interacts with VPS54 (BioGRID) [PMID 37689310]; VRK1 (BioGRID) [PMID 30196744]; VTI1B (BioGRID) [PMID 37689310]; WARS1 (BioGRID) [PMID 30196744]; WAS (BioGRID) [PMID 30196744]; WASF2 (BioGRID) [PMID 30196744]; WASHC4 (BioGRID) [PMID 37689310]; WDFY3 (BioGRID) [PMID 20417604]; WDR18 (BioGRID) [PMID 30196744]; WDR26 (BioGRID) [PMID 30196744]; WDR33 (BioGRID) [PMID 30196744]; WDR37 (BioGRID) [PMID 30196744]; WDR48 (BioGRID) [PMID 30196744]; WDR70 (BioGRID) [PMID 30196744]; WDR74 (BioGRID) [PMID 30196744]; WDR77 (BioGRID) [PMID 30196744]; WDR83 (BioGRID) [PMID 30196744]; WDTC1 (BioGRID) [PMID 37689310]; WIPI1 (BioGRID) [PMID 33499712]; WIPI2 (IntAct/BioGRID) [PMID 24954904, 26186194, 28514442, 29634932, 30340022, 33961781 and 2 more]; WTAP (BioGRID) [PMID 30196744]; WWC3 (BioGRID) [PMID 37689310]; XPO1 (BioGRID) [PMID 26673895]; XRCC5 (BioGRID) [PMID 30196744]; XRCC6 (BioGRID) [PMID 30196744].
ATG16L1 interacts with XRN2 (BioGRID) [PMID 30196744]; YBX1 (BioGRID) [PMID 30196744]; YES1 (BioGRID) [PMID 37689310]; YLPM1 (BioGRID) [PMID 30196744]; YME1L1 (BioGRID) [PMID 30196744]; YTHDC1 (BioGRID) [PMID 30196744]; YTHDC2 (BioGRID) [PMID 30196744]; YWHAB (BioGRID) [PMID 30196744]; YWHAE (BioGRID) [PMID 30196744, 37689310]; YWHAG (BioGRID) [PMID 30196744]; YWHAH (BioGRID) [PMID 30196744]; YWHAQ (BioGRID) [PMID 30196744]; YWHAZ (BioGRID) [PMID 30196744]; ZC3H11A (BioGRID) [PMID 30196744]; ZC3H13 (BioGRID) [PMID 30196744, 37689310]; ZC3H14 (BioGRID) [PMID 30196744]; ZC3HAV1 (BioGRID) [PMID 30196744]; ZCCHC17 (BioGRID) [PMID 30196744]; ZCCHC8 (BioGRID) [PMID 30196744]; ZFP36 (BioGRID) [PMID 31679460]; ZGPAT (BioGRID) [PMID 30196744]; ZNF185 (BioGRID) [PMID 37689310]; ZNF346 (BioGRID) [PMID 30196744]; ZNF460 (BioGRID) [PMID 33961781]; ZNF593 (BioGRID) [PMID 30196744].
ATG16L1 interacts with ZNF622 (BioGRID) [PMID 37689310]; ZNF638 (BioGRID) [PMID 30196744]; ZRANB1 (BioGRID) [PMID 35944360]; ZRANB2 (BioGRID) [PMID 30196744].
ATG16L1 is in a complex with ATG12 (IntAct) [PMID 12665549, 14681455, 24553140]; ATG5 (IntAct) [PMID 12665549, 14681455, 24553140]; CCAR1 (CORUM) [PMID 14743216]; CDC37 (CORUM) [PMID 14743216]; CHUK (CORUM) [PMID 14743216]; HSP90AA1 (CORUM) [PMID 14743216]; HSP90AB1 (CORUM) [PMID 14743216]; IKBKG (CORUM) [PMID 14743216]; NFKBIB (CORUM) [PMID 14743216]; TBK1 (CORUM) [PMID 14743216]; TXLNA (CORUM) [PMID 14743216].